Lymphoma large-cell immunoblastic
Homo sapiens, Enrichr library Rare Diseases GeneRIF Gene Lists

Set type: genes associated with a disease
Resource: https://www.ncbi.nlm.nih.gov/gene/about-generif

Genes (37):
- ITK (IL2 inducible T cell kinase)
- ALK (ALK receptor tyrosine kinase)
- IDH2 (isocitrate dehydrogenase (NADP(+)) 2)
- VEGFC (vascular endothelial growth factor C)
- IL2RA (interleukin 2 receptor subunit alpha)
- CD5 (CD5 molecule)
- ICOS (inducible T cell costimulator)
- BCL6 (BCL6 transcription repressor)
- MFHAS1 (multifunctional ROCO family signaling regulator 1)
- TNFRSF8 (TNF receptor superfamily member 8)
- JAK2 (Janus kinase 2)
- ICAM1 (intercellular adhesion molecule 1)
- MAPK1 (mitogen-activated protein kinase 1)
- MME (membrane metalloendopeptidase)
- MYC (MYC proto-oncogene, bHLH transcription factor)
- PDCD1 (programmed cell death 1)
- CCL17 (C-C motif chemokine ligand 17)
- TNFAIP2 (TNF alpha induced protein 2)
- IL5 (interleukin 5)
- IRF4 (interferon regulatory factor 4)
- RHOA (ras homolog family member A)
- ENG (endoglin)
- BCL2 (BCL2 apoptosis regulator)
- CXCL13 (C-X-C motif chemokine ligand 13)
- SELE (selectin E)
- MTOR (mechanistic target of rapamycin kinase)
- PRDM1 (PR/SET domain 1)
- TET2 (tet methylcytosine dioxygenase 2)
- FOXP3 (forkhead box P3)
- SYK (spleen associated tyrosine kinase)
- CD200 (CD200 molecule)
- NOTCH1 (notch receptor 1)
- TUBB3 (tubulin beta 3 class III)
- SIRT1 (sirtuin 1)
- MAF (MAF bZIP transcription factor)
- TBX21 (T-box transcription factor 21)
- PDCD1LG2 (programmed cell death 1 ligand 2)
